Organism: Rattus norvegicus
Source: Gene Ontology annotations
Aspect: biological process
Evidence codes: IBA biological aspect of ancestor; IC inferred by curator; IEA electronic annotation; ISO sequence orthology; ISS sequence or structural similarity; TAS traceable author statement

Genes annotated directly (2):
- Abat (4-aminobutyrate aminotransferase): involved in, IC; IBA
- Aldh5a1 (aldehyde dehydrogenase 5 family, member A1): involved in, TAS PMID:7814412; IEA; ISS; IBA; 1 more

GO term: GABA catabolic process
The chemical reactions and pathways resulting in the breakdown of gamma-aminobutyric acid (GABA).
Identifier: GO:0009450
Synonyms: 4-aminobutanoate catabolic process; 4-aminobutanoate catabolism; 4-aminobutyrate catabolic process; 4-aminobutyrate catabolism; GABA catabolism; gamma-aminobutyric acid breakdown
Parent terms: is a amino acid catabolic process; is a non-proteinogenic amino acid catabolic process
